Phenotype: Aspiration pneumonia
Species: Homo sapiens
Database: Human Phenotype Ontology gene annotations
Description: Pneumonia due to the aspiration (breathing in) of food, liquid, or gastric contents into the upper respiratory tract.
Identifier: HP:0011951
Parent terms: is a Pneumonia
Child terms with annotated genes: Recurrent aspiration pneumonia (34); Acute aspiration pneumonia (1)

Genes with this phenotype in their diseases (74):
- ACTA1 (actin alpha 1, skeletal muscle): Congenital fiber-type disproportion myopathy (ORPHA:2020, occasional)
- AFF4 (ALF transcription elongation factor 4): cognitive impairment - coarse facies - heart defects - obesity - pulmonary involvement - short stature - skeletal dysplasia syndrome (OMIM:616368, 1/3); Cognitive impairment-coarse facies-heart defects-obesity-pulmonary involvement-short stature-skeletal dysplasia syndrome (ORPHA:444077, frequent)
- ARID1A (AT-rich interaction domain 1A): Coffin-Siris syndrome (ORPHA:1465, frequent)
- ARID1B (AT-rich interaction domain 1B): Coffin-Siris syndrome (ORPHA:1465, frequent)
- ARID2 (AT-rich interaction domain 2): Coffin-Siris syndrome (ORPHA:1465, frequent)
- ATP6V1B2 (ATPase H+ transporting V1 subunit B2): DOORS syndrome (ORPHA:79500, occasional)
- CDON (cell adhesion associated, oncogene regulated): Semilobar holoprosencephaly (ORPHA:220386, frequent); Midline interhemispheric variant of holoprosencephaly (ORPHA:93926, frequent); Lobar holoprosencephaly (ORPHA:93924, frequent); 1 more
- COL4A5 (collagen type IV alpha 5 chain): X-linked Alport syndrome-diffuse leiomyomatosis (ORPHA:1018, occasional)
- COL4A6 (collagen type IV alpha 6 chain): X-linked Alport syndrome-diffuse leiomyomatosis (ORPHA:1018, occasional)
- CRIPTO (cripto, EGF-CFC family member): Semilobar holoprosencephaly (ORPHA:220386, frequent); Midline interhemispheric variant of holoprosencephaly (ORPHA:93926, frequent); Lobar holoprosencephaly (ORPHA:93924, frequent); 1 more
- DISP1 (dispatched RND transporter family member 1): Semilobar holoprosencephaly (ORPHA:220386, frequent); Midline interhemispheric variant of holoprosencephaly (ORPHA:93926, frequent); Lobar holoprosencephaly (ORPHA:93924, frequent); 1 more
- DLL1 (delta like canonical Notch ligand 1): Semilobar holoprosencephaly (ORPHA:220386, frequent); Midline interhemispheric variant of holoprosencephaly (ORPHA:93926, frequent); Lobar holoprosencephaly (ORPHA:93924, frequent); 1 more
- DPF2 (double PHD fingers 2): Coffin-Siris syndrome (ORPHA:1465, frequent)
- FASTKD5 (FASTK mitochondrial RNA regulator 5): (OMIM:621431, 1/3)
- FGF8 (fibroblast growth factor 8): Semilobar holoprosencephaly (ORPHA:220386, frequent); Midline interhemispheric variant of holoprosencephaly (ORPHA:93926, frequent); Lobar holoprosencephaly (ORPHA:93924, frequent); 1 more
- FGFR1 (fibroblast growth factor receptor 1): Semilobar holoprosencephaly (ORPHA:220386, frequent); Lobar holoprosencephaly (ORPHA:93924, frequent)
- FIG4 (FIG4 phosphoinositide 5-phosphatase): Yunis-Varon syndrome (OMIM:216340, 1/2)
- FOXH1 (forkhead box H1): Semilobar holoprosencephaly (ORPHA:220386, frequent); Midline interhemispheric variant of holoprosencephaly (ORPHA:93926, frequent); Lobar holoprosencephaly (ORPHA:93924, frequent); 1 more
- GAS1 (growth arrest specific 1): Semilobar holoprosencephaly (ORPHA:220386, frequent); Midline interhemispheric variant of holoprosencephaly (ORPHA:93926, frequent); Lobar holoprosencephaly (ORPHA:93924, frequent); 1 more
- GLB1 (galactosidase beta 1): GM1 gangliosidosis type 1 (ORPHA:79255, frequent)
- GLI2 (GLI family zinc finger 2): Semilobar holoprosencephaly (ORPHA:220386, frequent); Midline interhemispheric variant of holoprosencephaly (ORPHA:93926, frequent); Lobar holoprosencephaly (ORPHA:93924, frequent); 1 more
- GRHL3 (grainyhead like transcription factor 3): Cleft velum (ORPHA:99772, occasional)
- HACD1 (3-hydroxyacyl-CoA dehydratase 1): Congenital fiber-type disproportion myopathy (ORPHA:2020, occasional)
- INPP4A (inositol polyphosphate-4-phosphatase type I A): neurodevelopmental disorder with growth impairment, quadriparesis, and poor or absent speech (OMIM:621354, 1/1)
- ITGA7 (integrin subunit alpha 7): Congenital fiber-type disproportion myopathy (ORPHA:2020, occasional)
- LMNB1 (lamin B1): Adult-onset autosomal dominant leukodystrophy (ORPHA:99027, occasional)
- LRIF1 (ligand dependent nuclear receptor interacting factor 1): facioscapulohumeral muscular dystrophy 3, digenic (OMIM:619477, 1/1)
- MAP3K20 (mitogen-activated protein kinase kinase kinase 20): Congenital fiber-type disproportion myopathy (ORPHA:2020, occasional)
- MARS2 (methionyl-tRNA synthetase 2, mitochondrial): combined oxidative phosphorylation defect type 25 (OMIM:616430, 2/2)
- MCCC1 (methylcrotonyl-CoA carboxylase subunit 1): 3-methylcrotonyl-CoA carboxylase 1 deficiency (OMIM:210200, 1/1)
- MDGA2 (MAM domain containing glycosylphosphatidylinositol anchor 2): developmental and epileptic encephalopathy 122 (OMIM:621608, 1/1)
- MYL2 (myosin light chain 2): Congenital fiber-type disproportion myopathy (ORPHA:2020, occasional)
- MYO1H (myosin IH): central hypoventilation syndrome, congenital, 2, and autonomic dysfunction (OMIM:619482, 1/3)
- NADK2 (NAD kinase 2, mitochondrial): Progressive encephalopathy with leukodystrophy due to DECR deficiency (ORPHA:431361, frequent)
- NDUFA6 (NADH:ubiquinone oxidoreductase subunit A6): mitochondrial complex I deficiency, nuclear type 33 (OMIM:618253, 1/4)
- NFIX (nuclear factor I X): Marshall-Smith syndrome (OMIM:602535, 1/2)
- NODAL (nodal growth differentiation factor): Semilobar holoprosencephaly (ORPHA:220386, frequent); Midline interhemispheric variant of holoprosencephaly (ORPHA:93926, frequent); Lobar holoprosencephaly (ORPHA:93924, frequent); 1 more
- PAFAH1B1 (platelet activating factor acetylhydrolase 1b regulatory subunit 1): Lissencephaly due to LIS1 mutation (ORPHA:95232, occasional)
- PANK2 (pantothenate kinase 2): Classic pantothenate kinase-associated neurodegeneration (ORPHA:216866, occasional)
- PEX1 (peroxisomal biogenesis factor 1): peroxisome biogenesis disorder 1A (Zellweger) (OMIM:214100, 1/1)
- PIGA (phosphatidylinositol glycan anchor biosynthesis class A): multiple congenital anomalies-hypotonia-seizures syndrome 2 (OMIM:300868, 1/1)
- PLA2G6 (phospholipase A2 group VI): PLA2G6-related neurodegeneration, infantile-onset (ORPHA:35069, occasional)
- PLCH1 (phospholipase C eta 1): Alobar holoprosencephaly (ORPHA:93925, frequent)
- PMM2 (phosphomannomutase 2): PMM2-CDG (ORPHA:79318, occasional)
- PTCD3 (pentatricopeptide repeat domain 3): combined oxidative phosphorylation deficiency 51 (OMIM:619057, 1/1)
- PTCH1 (patched 1): Semilobar holoprosencephaly (ORPHA:220386, frequent); Midline interhemispheric variant of holoprosencephaly (ORPHA:93926, frequent); Lobar holoprosencephaly (ORPHA:93924, frequent); 1 more
- PURA (purine rich element binding protein A): Severe neonatal hypotonia-seizures-encephalopathy syndrome due to 5q31.3 microdeletion (ORPHA:314655, occasional)
- RAB32 (RAB32, member RAS oncogene family): Parkinson disease 26, autosomal dominant, susceptibility to (OMIM:620923, 1/1)
- SAMD9 (sterile alpha motif domain containing 9): MIRAGE syndrome (OMIM:617053, 4/11)
- SDHD (succinate dehydrogenase complex subunit D): Mitochondrial Complex II Deficiency Nuclear Type 3 (OMIM:619167, 1/1)
- SELENON (selenoprotein N): Congenital fiber-type disproportion myopathy (ORPHA:2020, occasional)
- SHH (sonic hedgehog signaling molecule): Semilobar holoprosencephaly (ORPHA:220386, frequent); Midline interhemispheric variant of holoprosencephaly (ORPHA:93926, frequent); Lobar holoprosencephaly (ORPHA:93924, frequent); 1 more
- SIX3 (SIX homeobox 3): Semilobar holoprosencephaly (ORPHA:220386, frequent); Midline interhemispheric variant of holoprosencephaly (ORPHA:93926, frequent); Lobar holoprosencephaly (ORPHA:93924, frequent); 1 more
- SMARCA4 (SWI/SNF related BAF chromatin remodeling complex subunit ATPase 4): Coffin-Siris syndrome (ORPHA:1465, frequent)
- SMARCB1 (SWI/SNF related BAF chromatin remodeling complex subunit B1): Coffin-Siris syndrome (ORPHA:1465, frequent)
- SMARCC2 (SWI/SNF related BAF chromatin remodeling complex subunit C2): Coffin-Siris syndrome (ORPHA:1465, frequent)
- SMARCD1 (SWI/SNF related BAF chromatin remodeling complex subunit D1): Coffin-Siris syndrome (ORPHA:1465, frequent)
- SMARCE1 (SWI/SNF related BAF chromatin remodeling complex subunit E1): Coffin-Siris syndrome (ORPHA:1465, frequent)
- SMC1A (structural maintenance of chromosomes 1A): Semilobar holoprosencephaly (ORPHA:220386, frequent)
- SNAP29 (synaptosome associated protein 29): CEDNIK syndrome (OMIM:609528, 3/7)
- SOX11 (SRY-box transcription factor 11): Coffin-Siris syndrome (ORPHA:1465, frequent)
- SOX4 (SRY-box transcription factor 4): Coffin-Siris syndrome (ORPHA:1465, frequent)
- STAG2 (STAG2 cohesin complex component): Semilobar holoprosencephaly (ORPHA:220386, frequent); Alobar holoprosencephaly (ORPHA:93925, frequent)
- STIL (STIL centriolar assembly protein): Semilobar holoprosencephaly (ORPHA:220386, frequent); Midline interhemispheric variant of holoprosencephaly (ORPHA:93926, frequent); Lobar holoprosencephaly (ORPHA:93924, frequent); 1 more
- TAF1 (TATA-box binding protein associated factor 1): X-linked dystonia-parkinsonism (ORPHA:53351, occasional)
- TBC1D24 (TBC1 domain family member 24): DOORS syndrome (ORPHA:79500, occasional)
- TFG (trafficking from ER to golgi regulator): Hereditary motor and sensory neuropathy, Okinawa type (ORPHA:90117, occasional)
- TGIF1 (TGFB induced factor homeobox 1): Semilobar holoprosencephaly (ORPHA:220386, frequent); Midline interhemispheric variant of holoprosencephaly (ORPHA:93926, frequent); Lobar holoprosencephaly (ORPHA:93924, frequent); 1 more
- TIMM8A (translocase of inner mitochondrial membrane 8A): Mohr-Tranebjaerg syndrome (ORPHA:52368, occasional)
- TPM2 (tropomyosin 2): Congenital fiber-type disproportion myopathy (ORPHA:2020, occasional)
- TPM3 (tropomyosin 3): Congenital fiber-type disproportion myopathy (ORPHA:2020, occasional)
- UBB (ubiquitin B): Cleft velum (ORPHA:99772, occasional)
- UNC13A (unc-13 homolog A): neurodevelopmental disorder with hypotonia, epilepsy, and absent speech (OMIM:621455, 1/1)
- ZIC2 (Zic family zinc finger 2): Semilobar holoprosencephaly (ORPHA:220386, frequent); Midline interhemispheric variant of holoprosencephaly (ORPHA:93926, frequent); Lobar holoprosencephaly (ORPHA:93924, frequent); 1 more

Further genes annotated to more specific terms (33):
EPM2A, TBC1D32, PIK3CD, ATP6V0A1, PIGN, GIPC1, KNSTRN, PDHA1, HLA-DQB1, LONP1, GBA1, NOS1, NUTM2B-AS1, FBXO22, CRLF1, CSPP1, LRP12, NOTCH2NLC, SLC25A24, ASAH1, NTRK1, MID1, DOT1L, KAT6A, RILPL1,
KIAA0586, HLA-DQA1, NHLRC1, IGBP1, SP110, ABCD3, KDM6A, KMT2D
